Borna Disease
Homo sapiens, DisGeNET, all sources

UMLS: C0006023
Class: Disease or Syndrome

Score 0.1 to 0.3 (12):
PARP1, ALDOC, CD44, CX3CR1, GJA1, IL16, MIF, MT3, S100B, CX3CL1, PARG, GJB6

Score below 0.1, mostly text-mined (14):
CD9, TMED2, TPPP, CHP1, NRSN1, H3P19, ACTB, IRF7, OCA2, PENK, RAB5A, KMO, MIR146A, MIR155
